# MAX_K562_hg19_4

Organism: Homo sapiens
Source: Harmonizome dataset ENCODE Transcription Factor Binding Site Profiles
Set type: transcription factor binding site profile
Association: gene-transcription factor binding site profile associations by binding of transcription factor near transcription start site of gene in cell line
Measurement: transcription factor DNA-binding by ChIP-seq

Genes (1458):
AATF, ABCA17P, ABCA3, ABCB10, ABCB6, ABCE1, ABCF3, ABHD17B, ACAD9, ACADSB, ACAP2, ACAP3, ACOT7, ACTL8, ACTMAP, ACTN2, ACY1, ADAM10, ADAMTS6, ADCK1, ADCK5, ADNP, ADNP2, ADSS2, AEBP2,
AEN, AFF4, AGL, AGPAT5, AGTRAP, AHCYL2, AIMP2, AIP, AK2, AKAP10, AKAP11, AKR1A1, AKT1S1, ALDH4A1, ALG3, ALG8, ALKBH2, AMDHD2, AMIGO1, AMPD2, ANAPC10, ANAPC5, ANAPC7, ANGEL1, ANKRD12,
ANKRD37, ANLN, ANP32B, ANTKMT, ANXA6, AP3D1, AP3M2, AP4M1, AP5Z1, APBB3, APEX1, APOM, AQP10, ARFGAP3, ARFGEF2, ARHGDIA, ARHGEF10, ARL2, ARL2-SNX15, ARL3, ARL4A, ARMC6, ARRDC4, ARSK, ASPSCR1,
ATF1, ATF5, ATF7IP2, ATG2B, ATG3, ATG5, ATIC, ATL3, ATOSA, ATP5MC1, ATP5PB, ATP6V0B, ATP6V0D1, ATP6V0E1, ATP6V0E2, ATP6V1A, ATP6V1C1, ATP6V1G1, ATP6V1H, ATPAF2, ATXN3, B3GALNT2, B3GALT6, B3GAT3, B4GALT2,
BAX, BCAS3, BCKDHA, BCL7C, BEX4, BHLHE40, BLOC1S1, BLOC1S1-RDH5, BLOC1S3, BLVRB, BMP2K, BRCA2, BRIX1, BSG, BTBD7, BUB3, C10orf88, C15orf61, C19orf25, C19orf47, C19orf48P, C2CD2, C2orf76, C6orf52, C7orf25,
C9orf43, C9orf85, CACTIN, CACUL1, CACYBP, CAD, CAGE1, CAHM, CAMKK1, CAMTA1, CAND1, CAPN7, CARD9, CARNMT1, CASP2, CASP9, CATSPERD, CBR1, CBX5, CC2D1B, CCDC107, CCDC124, CCDC126, CCDC191, CCDC32,
CCDC47, CCDC6, CCDC61, CCDC86, CCDC88C, CCDC9, CCNB1, CCNE2, CCNT1, CCNYL1, CCT3, CD164, CD320, CDC42EP1, CDC45, CDK4, CDK5R1, CDK5RAP3, CDK7, CENPF, CENPM, CENPP, CENPU, CEP131, CEP162,
CEP95, CERS6, CFAP20, CFAP57, CFAP68, CFDP1, CHAF1A, CHP1, CHRAC1, CHTF8, CIPC, CIRBP, CIRBP-AS1, CISD1, CISD2, CKLF, CKLF-CMTM1, CKS1B, CLCN6, CLCN7, CLK2, CLN3, CLN6, CLUH, CMC1,
CMTR2, CNDP2, CNOT4, CNOT9, CNPPD1, CNPY2, CNPY3, CNST, COA4, COA7, COL6A4P1, COMMD10, COMMD3, COMMD3-BMI1, COMMD8, COMMD9, COMTD1, COPS7A, COQ4, COQ8A, CORO7, CORO7-PAM16, COX18, COX20, COX5A,
COX6A2, CPEB1, CRCP, CREB3L4, CREBRF, CRELD1, CRKL, CSTF3, CTC1, CTCFL, CTPS1, CTSA, CTSC, CTSD, CTSF, CTU2, CUL4A, CUTA, CUX1, CYB561, CYTH3, DARS1, DAZAP1, DBF4, DBI,
DBP, DCAF11, DCAF13, DCAF17, DCAF4, DCK, DCPH1, DCTN5, DCTPP1, DDX1, DDX18, DDX21, DDX31, DDX39B, DDX3X, DDX42, DDX5, DDX50, DDX51, DDX54, DEAF1, DEGS1, DENND6A, DEPDC7, DERL3,
DFFA, DHCR7, DHDDS, DHODH, DHX15, DHX34, DHX35, DHX40, DIABLO, DIAPH1, DIMT1, DKC1, DLX2, DMAC2L, DMRTB1, DNA2, DNAAF1, DNAAF10, DNAAF19, DNAAF2, DNAAF5, DNAJA2, DNAJB9, DNAJC11, DNAJC12,
DNAJC16, DNAJC8, DNLZ, DNPH1, DOHH, DOLK, DPAGT1, DPH2, DPP7, DRC9, DUS3L, DUSP23, DVL2, DYM, DYRK1A, DYRK1B, E2F6, EARS2, EBNA1BP2, ECE2, EEF1AKMT3, EEF1D, EEF2K, EFTUD2, EGLN2,
EIF1B, EIF2B1, EIF2B3, EIF2B5, EIF3B, EIF3F, EIF3K, EIF4A1, EIF4B, EIF4E, EIF4EBP1, EIF4EBP3, EIF4G1, EIF4H, EIF5A, EIF5A2, ELAVL3, EMC1, EMC2, EML4, ENKUR, ENO1, ENO1-AS1, ENOPH1, EP400P1,
EPB41, EPB41L4B, EPB41L5, EPC1, EPM2A, EPM2AIP1, EPOP, ERCC6, ERI1, ERP29, ERRFI1, ESF1, EXD1, EXOC1, EXOSC5, FAF1, FAM111A, FAM168B, FAM174C, FAM216A, FAM3C, FAM76A, FARS2, FARSB, FASN,
FBXL20, FBXO32, FBXW8, FCHSD2, FDX2, FDXACB1, FDXR, FEN1, FLAD1, FLJ42351, FMC1, FMNL3, FNIP1, FOSL1, FOSL2, FOXK2, FOXRED2, FUCA2, FUNDC2, FUT2BP, G6PC3, GAA, GABPB1, GABPB1-IT1, GALNS,
GAS5, GATD1, GDI2, GEMIN5, GEMIN7, GEMIN8, GET4, GGA2, GGACT, GID4, GIPC1, GLA, GLB1L2, GLYR1, GNB1L, GNL2, GNL3, GNPDA1, GNPTG, GNS, GOLGA5, GOLGA8A, GOLIM4, GP1BB, GPC2,
GPN3, GPR176, GPRASP3, GPRC5B, GRK4, GRWD1, GSTP1, GTF2A1, GTF2H1, GTF2H3, GTF3A, GTF3C2, GTF3C4, GUF1, H2AC12, H2BC12, HAGHL, HBP1, HBQ1, HCFC2, HCG11, HDAC2, HDAC4, HDGFL2, HDHD5-AS1,
HEATR1, HECTD3, HELQ, HEMK2, HERC1, HERPUD1, HES1, HES4, HES6, HEXA, HEXA-AS1, HIF1A, HIGD2A, HINFP, HIRA, HLCS, HLF, HLTF, HMGA1, HMGN4, HMOX2, HNRNPA1, HNRNPA1P10, HNRNPA3, HNRNPDL,
HNRNPF, HNRNPH2, HNRNPH3, HNRNPL, HNRNPM, HNRNPR, HNRNPU, HNRNPUL2, HNRNPUL2-BSCL2, HOXB7, HOXC13, HPD, HPS1, HPS5, HRAS, HSD11B1L, HSDL1, HSF2BP, HSP90B1, HSPA8, HSPA9, HSPBAP1, HSPD1, HSPE1, HSPE1-MOB4,
HTATIP2, HTR5A, IARS1, ICAM5, ICE1, IFITM5, IFRD2, IFT140, IGF2BP3, IKZF5, IL4I1, ILF3, IMP4, ING5, INO80, INSIG1, IP6K1, IPMK, IPO13, IPO4, IPO7, IQGAP2, ISL2, ISOC2, ITPR1,
IVNS1ABP, JADE1, JKAMP, JMJD6, JMY, KANSL1L, KAT5, KBTBD8, KCNH4, KCNK5, KCNQ5, KDM3A, KDM4C, KDM6A, KEAP1, KHDRBS1, KHSRP, KIAA0586, KICS2, KIF2A, KIF9, KIFC2, KIFC3, KLF11, KLF16,
KLF9, KLHDC3, KLHL12, KLHL18, KLHL21, KLHL22, KLHL28, KMT2E, KPNA3, KPNB1, L2HGDH, L3HYPDH, LACTB2, LAMP1, LAMTOR1, LAMTOR4, LAP3, LAPTM4B, LCLAT1, LCORL, LDHA, LIAT1, LIG3, LIMD1, LIN54,
LINC00471, LINC00652, LINC01465, LIPC, LMLN, LMNB1, LOC100129917, LOC100270804, LOC100289361, LOC100506023, LOC100506713, LOC100507557, LOC100630918, LOC153684, LOC283922, LOC284023, LOC440600, LOC652276, LOC729506, LONP1, LPIN2, LPXN, LRIF1, LRRC56, LRRC8B,
LTAP1, LTV1, LUC7L2, LUC7L3, LYRM4, LZTFL1, LZTR1, M6PR, MACROD1, MAFG, MAFG-AS1, MAN1B1, MAP2K7, MAP4K1, MAPK1, MAPKAPK5, MAPKAPK5-AS1, MAPRE1, MARCHF8, MAT2A, MATCAP2, MATR3, MAX, MAZ, MBLAC2,
MBTD1, MBTPS1, MCCC1, MCCC2, MCM7, MCM8, MCOLN1, MCRIP1, MCUR1, MDN1, MEA1, MED13, MED28, MEGF9, MEPCE, METAP1D, METTL1, METTL23, METTL26, METTL3, METTL8, MEX3D, MFAP1, MFSD1, MGA,
MGME1, MIAT, MICAL2, MICOS10, MICOS10-NBL1, MICOS13, MIER2, MIF, MIMS1, MINDY2, MIPEP, MIR1282, MIR1306, MIR142, MIR144, MIR148A, MIR17, MIR17HG, MIR18A, MIR19A, MIR3143, MIR320A, MIR3618, MIR3651, MIR3652,
MIR3912, MIR3917, MIR4258, MIR4441, MIR4519, MIR451A, MIR451B, MIR4716, MIR4732, MIR4738, MIR611, MIR632, MIR762, MIR92B, MIRLET7I, MKLN1, MLH1, MLLT1, MLX, MLXIP, MMAB, MMS19, MNT, MOB2, MORC2,
MPDU1, MPHOSPH6, MRM1, MRPL15, MRPL36, MRPL40, MRPL45, MRPL45P2, MRPL48, MRPS15, MRPS18C, MRTO4, MSL2, MSTO1, MTCH1, MTCH2, MTDH, MTERF3, MTHFD1, MTHFD1L, MTHFD2, MTHFR, MTR, MUC1, MVK,
MXD1, MXD3, MXD4, MYBBP1A, MYDGF, MYL12A, MYO19, MYO9A, NAA50, NADK, NADK2, NAGLU, NAGPA, NAMPT, NAPA, NARF, NAT10, NDC1, NDUFA11, NDUFA7, NDUFAF5, NDUFS6, NECAP2, NEFH, NEK3,
NEMP1, NEU1, NEURL2, NFX1, NFYC, NIPAL3, NIT1, NLE1, NME1, NME1-NME2, NME2, NME6, NMRAL1, NOC4L, NOCT, NOL7, NOL8, NOM1, NOP10, NOP14, NOP16, NPL, NPM1, NPTN, NR1D1,
NR1D2, NR6A1, NRAS, NRBF2, NSUN2, NSUN5, NT5DC2, NT5DC3, NTHL1, NTMT1, NTRK1, NUCLEOLIN, NUDC, NUDCD3, NUP188, NUP205, NUP210, NUP214, NUP35, NUP62, NUS1, ODAD1, ODC1, OGDH, OGDHL,
OIP5-AS1, OLA1, OR52A5, OSER1, OSGEP, OTUD1, PAAF1, PABPC1, PACC1, PACRGL, PAFAH2, PAICS, PAIP2, PAK1IP1, PALB2, PALD1, PARP6, PBLD, PBRM1, PC, PCBP1, PCBP1-AS1, PCCB, PCID2, PCK2,
PCNA-AS1, PCOTH, PDCD6IP, PDE12, PDE3B, PDE8A, PDIA4, PDIA5, PDSS1, PER1, PER3, PET117, PFAS, PFDN2, PGP, PGRMC2, PHC3, PHF20, PHKG2, PI4KA, PICALM, PIGP, PIGW, PIK3R3, PIM3,
PIN4, PINX1, PIP4P1, PIP5K1A, PITHD1, PLD3, PLD6, PLEKHF2, PLEKHG4, PLEKHJ1, PMM2, PMS2, PMVK, PNISR, PNO1, PNPLA8, PNPO, PNPT1, PODXL2, POGK, POGLUT3, POLE3, POLE4, POLM, POLR1B,
POLR1E, POLR1G, POLR2E, POLR3A, POLR3D, POLR3G, POLR3K, POP1, PPA1, PPAN, PPAN-P2RY11, PPAT, PPIA, PPIH, PPP1R13L, PPP1R27, PPP1R3E, PPP2R3C, PPRC1, PPT1, PRDX4, PRDX6, PRELID1, PRKAR1B, PRKAR2B,
PRMT1, PRMT2IP, PRMT3, PRORP, PRPF3, PRRC2C, PSMA1, PSMB10, PSMB3, PSMD9, PSME3, PTBP1, PTDSS1, PTDSS2, PTGES2, PTGES3, PTGR2, PTMA, PTP4A2, PTPDC1, PTPRS, PUF60, PUS1, PUS7, PUSL1,
PWP1, PWP2, PYCR2, QKI, QSOX2, QTRT1, QTRT2, RAB21, RAB24, RAB34, RAB3GAP2, RAB3IL1, RAB4A, RABGGTB, RAD1, RAD23A, RAD50, RAD9A, RAD9B, RALGDS, RAN, RANBP1, RANBP2, RBBP4, RBBP6,
RBM15, RBM15B, RBM19, RBM3, RBM6, RCAN1, RCC2, RCCD1, RCL1, RELL1, REPIN1, RETREG2, REV1, REX1BD, REXO2, RFC1, RFESD, RFX1, RHBDD1, RHEB, RHEBL1, RIDA, RIOK1, RIOK2, RIOX2,
RITA1, RLF, RMC1, RMND1, RMRP, RNASEH1, RNASEK, RNASEK-C17orf49, RNF130, RNF145, RNF166, RNF32, RNF32-DT, RNFT2, RNH1, RNMT, RNU6ATAC, RO60, RPA1, RPA2, RPF2, RPIA, RPL10, RPL10A, RPL13A,
RPL13AP5, RPL14, RPL19, RPL22, RPL23A, RPL31, RPL35A, RPLP2, RPP25, RPRD1B, RPS12, RPS24, RPS28, RPS6KA5, RPUSD4, RRAGB, RRAGC, RRP1, RRP12, RRP1B, RSAD1, RTL10, RUSC1-AS1, RWDD1, RYBP,
SACK1A, SAE1, SAYSD1, SC5D, SCAF11, SCAMP3, SCAP, SCARNA16, SCFD2, SCN5A, SCO2, SDF2L1, SDF4, SEC14L1, SEC23IP, SEH1L, SELENOH, SEPT5-GP1BB, SERBP1, SERF2-C15ORF63, SETD6, SETMAR, SF3A2, SF3B1, SFT2D2,
SFT2D3, SFXN2, SFXN4, SGMS1, SGO1, SGTA, SH2B3, SH3GL1, SHC1, SIK3, SIRAL1, SIRT1, SKIC3, SLBP, SLC12A9, SLC13A3, SLC16A1, SLC16A6, SLC19A1, SLC20A1, SLC25A10, SLC25A13, SLC25A32, SLC25A33, SLC25A38,
SLC25A39, SLC25A40, SLC25A46, SLC25A51, SLC26A2, SLC27A1, SLC2A4, SLC2A8, SLC33A1, SLC33A2, SLC35A4, SLC35A5, SLC35B2, SLC35E3, SLC35H1, SLC36A1, SLC37A3, SLC37A4, SLC38A1, SLC38A5, SLC38A7, SLC39A1, SLC39A11, SLC39A8, SLC3A2,
SLC45A2, SLC49A4, SLC60A2, SLC6A9, SLC7A5, SLC7A5P1, SLC7A5P2, SLC9A3-OT1, SMARCC1, SMCR8, SMG5, SMG9, SMIM12, SMIM20, SMYD4, SMYD5, SNAI1, SNAP29, SNHG1, SNHG15, SNHG20, SNHG4, SNHG7, SNHG8, SNORA14B,
SNORA17A, SNORA24, SNORA48, SNORA50C, SNORA70, SNORA80B, SNORA84, SNORA9, SNORD101, SNORD104, SNORD105, SNORD25, SNORD26, SNORD27, SNORD28, SNORD29, SNORD42B, SNORD45A, SNORD45C, SNORD74, SNORD75, SNORD76, SNORD77, SNRNP25, SNRNP48,
SNRPA, SNRPE, SNX5, SNX8, SOCS1, SOCS2, SOCS5, SOX12, SPAG9, SPATA2L, SPG11, SPG21, SPHK1, SPNS1, SPOCD1, SPOP, SPPL3, SPRING1, SPRYD4, SPTBN4, SRD5A1, SRD5A3, SRM, SRP19, SRRM2,
SRSF1, SRSF10, SRSF6, SRSF7, SSR1, SSR3, ST6GAL1, STAG3, STK25, STK4, STMN1, STPG1, STRBP, STT3A, STT3B, STX4, SUB1, SUGP2, SUMF1, SUMO3, SUPT3H, SUPV3L1, SURF6, SYCE2, SYNCRIP,
SYNGAP1, SYNJ2, SYNRG, TAF1, TAF12, TAF4B, TAF5L, TAF6L, TASOR, TASOR2, TASP1, TATDN2, TBC1D13, TBC1D15, TBC1D17, TBC1D20, TBC1D5, TBCE, TBCEL, TBK1, TBL1X, TCEANC, TCERG1, TCF25, TCFL5,
TDG, TEAD3, TEF, TENT4A, TESK2, TEX10, TFAP4, TFB1M, TFB2M, THADA, THAP5, THAP7, THAP7-AS1, THAP8, THNSL1, THOP1, THRAP3, THUMPD2, TIGD5, TIMELESS, TIMM13, TIMM22, TIMM44, TIMM9, TIPE1,
TLE3, TLE6, TM9SF1, TMA16, TMED1, TMEM116, TMEM131, TMEM131L, TMEM185B, TMEM186, TMEM248, TMEM258, TMEM263, TMEM268, TMEM33, TMEM79, TMEM80, TMEM97, TMPRSS9, TNFRSF21, TNFRSF8, TOGARAM1, TOMM20, TOMM5, TOP1,
TOP3A, TOR1A, TPD52L2, TPTEP1, TRAP1, TRAPPC2L, TRAPPC6A, TRAPPC8, TRIM37, TRIM44, TRIP6, TRMO, TRMT2A, TRMT6, TRNT1, TRPC4AP, TRPM7, TRUB2, TSACC, TSC2, TSLIG1, TSN, TSNAX, TSNAX-DISC1, TSPEAR-AS2,
TSPOAP1, TSR3, TTC21B, TTC3, TTC33, TTC41P, TTC9C, TTI1, TTI2, TTLL11, TUBA1B, TUBA1C, TUBB4B, TUG1, TXLNA, TXLNG, TXNIP, U2AF1, U2AF2, U2SURP, UBA52, UBAC1, UBAP2, UBAP2L, UBE2B,
UBE2D3, UBE2G1, UBE2G2, UBE2Q1, UBE2S, UBE2V2, UBFD1, UBN1, UBR5, UBTD1, UBXN10, UBXN6, UCHL3, UCHL5, UCK2, UCP2, UFD1, UFSP1, ULK3, UNC79, UNG, UNK, UPF2, UQCC5, UQCR11,
URB2, UROD, USO1, USP14, USP15, USP2, USP3, USP36, USP37, USP6NL, USP9X, USPL1, UTP11, UTP18, UTP20, UTP23, UTP25, UTP4, UVRAG, UVSSA, UXT, VAC14, VAPA, VDAC2, VGF,
VMA22, VMAC, VPS11, VPS26A, VPS26C, VPS29, VPS33A, VPS50, VPS8, VSIG10L, WASHC2A, WASHC2C, WASHC4, WBP2, WDR36, WDR4, WDR43, WDR6, WDR62, WDR74, WDR77, WDR89, WEE1, WIPI1, WTAP,
XIST, XKR9, XPOT, XRN2, XYLB, YBX1, YDJC, YPEL1, YTHDF1, ZBED6, ZBTB10, ZBTB24, ZBTB35, ZBTB37, ZBTB40, ZBTB41, ZC3H11A, ZC3H18, ZC3H4, ZCCHC7, ZCWPW1, ZFP91, ZFP91-CNTF, ZFPM1, ZFR,
ZFTRAF1, ZNF202, ZNF207, ZNF239, ZNF263, ZNF280A, ZNF280D, ZNF292, ZNF3, ZNF318, ZNF324, ZNF335, ZNF33A, ZNF33B, ZNF460, ZNF485, ZNF580, ZNF589, ZNF593, ZNF595, ZNF598, ZNF628, ZNF706, ZNF718, ZNF767P,
ZNF783, ZNF785, ZNF789, ZNF815P, ZNRF2, ZSCAN2, ZYG11A, ZZZ3
